Relations of Homo sapiens TTC17 in MSigDB transcription factor motif sets, through Pathway Commons

TTC17 has its expression controlled by E2F1; FOXO4; IRF1; MEF2A; ONECUT1; SOX5; SP1; TBP; TCF3; YY1.